# immunodeficiency 63 with lymphoproliferation and autoimmunity

Organism: Homo sapiens
Source: GenCC gene-disease validity submissions

Genes (1):
- IL2RB (interleukin 2 receptor subunit beta): moderate (autosomal recessive, ClinGen) PMID:1631559 PMID:7770771; strong (autosomal recessive, Labcorp Genetics (formerly Invitae)) PMID:3515625 PMID:31040184; strong (autosomal recessive, PanelApp Australia) PMID:31040184 PMID:31040185

Identifier: MONDO:0032782
